Craniofrontonasal dysplasia
Homo sapiens, DisGeNET, all sources

UMLS: C0220767
Class: Disease or Syndrome

Score 0.3 or more (2):
- EFNB1 (ephrin B1)
- PJA1 (praja ring finger ubiquitin ligase 1)

Score below 0.1, mostly text-mined (6):
- EPHA1 (EPH receptor A1)
- ALX3 (ALX homeobox 3)
- EDA (ectodysplasin A)
- EFNA4 (ephrin A4)
- ALX1 (ALX homeobox 1)
- ALX4 (ALX homeobox 4)
